hormone catabolic process
Xenopus tropicalis, Gene Ontology annotations

The chemical reactions and pathways resulting in the breakdown of any hormone, naturally occurring substances secreted by specialized cells that affects the metabolism or behavior of other cells possessing functional receptors for the hormone.

Identifier: GO:0042447
Synonyms: hormone breakdown; hormone catabolism; hormone degradation
Parent terms: is a catabolic process; is a hormone metabolic process
Child terms with annotated genes: thyroid hormone catabolic process (2)
Aspect: biological process
Evidence codes: IBA biological aspect of ancestor

Genes annotated directly (1):
- ide (insulin degrading enzyme): involved in, IBA

Further genes annotated to more specific terms (2):
- dio1 (deiodinase, iodothyronine type 1)
- dio3 (deiodinase, iodothyronine, type 3)
